phenylalanine ammonia-lyase activity
Arabidopsis thaliana, Gene Ontology annotations

Catalysis of the reaction: L-phenylalanine = NH4 + trans-cinnamate.

Identifier: GO:0045548
Parent terms: is a ammonia-lyase activity
Aspect: molecular function
Evidence codes: EXP inferred from experiment; IBA biological aspect of ancestor; IDA direct assay; IEA electronic annotation; TAS traceable author statement

Genes annotated directly (4):
- PAL1 (PHE ammonia lyase 1): enables, EXP PMID:15276452; IDA PMID:20566705; IEA; IBA
- PAL2 (phenylalanine ammonia-lyase 2): enables, EXP PMID:15276452; TAS PMID:7888622; IEA; IBA
- PAL3 (phenyl alanine ammonia-lyase 3): enables, EXP PMID:15276452; IEA; IBA
- PAL4 (phenylalanine ammonia-lyase 4): enables, EXP PMID:15276452; IEA; IBA
